microRNA set: negative regulation of branch elongation involved in ureteric bud branching by BMP signaling pathway (GO:0072097)
Species: Homo sapiens
Database: miEAA, GO Annotations indirect mature

microRNAs (1):
hsa-let-7i-5p
